ADAPALENE
Homo sapiens, DSigDB

Evidence: approved drug, PubChem bioassay activity

Targets (11):
- CYP19A1 (cytochrome P450 family 19 subfamily A member 1)
- ESR1 (estrogen receptor 1): ER Potency (uM) 0.161535 uM; Potency 0.3758 uM; Ratio Potency (uM) 7.00369 uM; Potency 7.5624 uM
- HSPB1 (heat shock protein family B (small) member 1): Ratio Potency (uM) 29.847 uM
- NFE2L2 (NFE2 like bZIP transcription factor 2): Ratio Potency (uM) 11.0044 uM
- NR1H4 (nuclear receptor subfamily 1 group H member 4)
- NR3C1 (nuclear receptor subfamily 3 group C member 1): Potency 10.6822 uM
- RARA (retinoic acid receptor alpha): Ki 1.1 uM
- RARB (retinoic acid receptor beta): Ki 0.034 uM
- RARG (retinoic acid receptor gamma): Ki 0.13 uM
- TP53 (tumor protein p53): Potency 2.371 uM; Ratio Potency (uM) 2.37101 uM
- USP1 (ubiquitin specific peptidase 1): Potency 79.4328 uM
